Organism: Rattus norvegicus
Source: miEAA, GO Annotations mature

microRNAs (1):
rno-miR-322-5p

microRNA set: positive regulation of aortic smooth muscle cell differentiation (GO:1904831)
